Hypocomplementemic urticarial vasculitis
Homo sapiens, Enrichr library Rare Diseases AutoRIF Gene Lists

Set type: genes associated with a disease
Resource: https://amp.pharm.mssm.edu/geneshot/

Genes (20):
- ACE (angiotensin I converting enzyme)
- ACR (acrosin)
- C1R (complement C1r)
- C1S (complement C1s)
- C2 (complement C2)
- C3 (complement C3)
- C5 (complement C5)
- C6 (complement C6)
- C7 (complement C7)
- C9 (complement C9)
- DNASE1L3 (deoxyribonuclease 1L3)
- ITCH (itchy E3 ubiquitin protein ligase)
- JAK2 (Janus kinase 2)
- KIT (KIT proto-oncogene, receptor tyrosine kinase)
- KL (klotho)
- LAT (linker for activation of T cells)
- MARK2 (microtubule affinity regulating kinase 2)
- MBP (myelin basic protein)
- MPO (myeloperoxidase)
- RO60 (Ro60, Y RNA binding protein)
